Organism: Danio rerio
Source: Gene Ontology annotations
Aspect: molecular function
Evidence codes: IEA electronic annotation

Genes annotated directly (1):
- dot1l: enables, IEA

GO term: histone H3K79 methyltransferase activity
Catalysis of the reaction: S-adenosyl-L-methionine + histone H3 L-lysine (position 79) = S-adenosyl-L-homocysteine + histone H3 N6-methyl-L-lysine (position 79). This reaction is the addition of a methyl group to the lysine residue at position 79 of the histone H3 protein.
Identifier: GO:0031151
Synonyms: histone H3K79 methylase activity; histone lysine N-methyltransferase activity (H3-K79 specific); histone methylase activity (H3-K79 specific); histone methyltransferase activity (H3-K79 specific); histone-H3K79 methyltransferase activity
Parent terms: is a protein-lysine N-methyltransferase activity; is a histone H3 methyltransferase activity
Child terms with annotated genes: histone H3K79 trimethyltransferase activity (1)
